# PDK1

Organism: Homo sapiens
Source: miEAA, miRTarBase mature

microRNAs (29):
hsa-let-7b-5p, hsa-miR-101-3p, hsa-miR-105-5p, hsa-miR-128-3p, hsa-miR-138-1-3p, hsa-miR-155-5p, hsa-miR-1910-3p, hsa-miR-2467-3p, hsa-miR-26b-5p, hsa-miR-27a-3p, hsa-miR-27b-3p, hsa-miR-3612, hsa-miR-375-3p, hsa-miR-377-5p, hsa-miR-4257, hsa-miR-4280, hsa-miR-455-3p, hsa-miR-4695-5p, hsa-miR-510-5p, hsa-miR-5694, hsa-miR-582-5p, hsa-miR-6086, hsa-miR-6499-3p, hsa-miR-650, hsa-miR-6504-3p,
hsa-miR-6511a-5p, hsa-miR-6516-5p, hsa-miR-676-5p, hsa-miR-6807-5p
